Organism: Homo sapiens
Source: GenCC gene-disease validity submissions

Genes (2):
- RTN2 (reticulon 2): strong (autosomal dominant, Labcorp Genetics (formerly Invitae)) PMID:12427890 PMID:22232211; supportive (autosomal dominant, Orphanet) PMID:22232211; strong (autosomal dominant, PanelApp Australia) PMID:22232211 PMID:27165006
- UBAP1 (ubiquitin associated protein 1): supportive (autosomal dominant, Orphanet) PMID:32934340

Disease: hereditary spastic paraplegia 12
Identifier: MONDO:0011489
